inclusion body myositis
Mus musculus, Alliance of Genome Resources disease annotations

A myositis that is characterized by late onset of skeletal muscle inflammation, weakness, and atrophy with cytoplasmic granules and vacuoles in the muscle.

Identifier: DOID:3429
Synonyms: Hereditary Inclusion Body Myopathy; HIBM; IBM; inclusion body myositides; sporadic inclusion body myopathy; sporadic inclusion body myositis
Parent terms: is a myositis
Child terms with annotated genes: inclusion body myopathy with Paget disease of bone and frontotemporal dementia (11); GNE myopathy (1); congenital myopathy 6 (10)
Evidence codes: IEA electronic annotation

Associated genes (20):
- App (amyloid beta precursor protein): implicated via orthology, IEA based on APP (Hsa)
- Ccr2 (C-C motif chemokine receptor 2): marker via orthology, IEA based on CCR2 (Hsa)
- Cd36 (CD36 molecule): marker via orthology, IEA based on CD36 (Hsa)
- Clu (clusterin): implicated via orthology, IEA based on CLU (Hsa)
- Csnk1a1 (casein kinase 1, alpha 1): marker via orthology, IEA based on CSNK1A1 (Hsa)
- Dag1 (dystroglycan 1): implicated via orthology, IEA based on DAG1 (Hsa)
- Fas (Fas cell surface death receptor): marker via orthology, IEA based on FAS (Hsa)
- Myh1 (myosin, heavy polypeptide 1, skeletal muscle, adult): implicated via orthology, IEA based on Mhc (Dme)
- Myh13 (myosin, heavy polypeptide 13, skeletal muscle): implicated via orthology, IEA based on Mhc (Dme)
- Myh15 (myosin, heavy chain 15): implicated via orthology, IEA based on Mhc (Dme)
- Myh2 (myosin, heavy polypeptide 2, skeletal muscle, adult): implicated via orthology, IEA based on MYH2 (Hsa), Mhc (Dme)
- Myh3 (myosin, heavy polypeptide 3, skeletal muscle, embryonic): implicated via orthology, IEA based on Mhc (Dme)
- Myh4 (myosin, heavy polypeptide 4, skeletal muscle): implicated via orthology, IEA based on Mhc (Dme)
- Myh6 (myosin, heavy polypeptide 6, cardiac muscle, alpha): implicated via orthology, IEA based on Mhc (Dme)
- Myh7 (myosin, heavy polypeptide 7, cardiac muscle, beta): implicated via orthology, IEA based on Mhc (Dme)
- Myh7b (myosin, heavy chain 7B, cardiac muscle, beta): implicated via orthology, IEA based on Mhc (Dme)
- Myh8 (myosin, heavy polypeptide 8, skeletal muscle, perinatal): implicated via orthology, IEA based on Mhc (Dme)
- Sod2 (superoxide dismutase 2, mitochondrial): implicated via orthology, IEA based on SOD2 (Hsa)
- Tubg1 (tubulin, gamma 1): implicated via orthology, IEA based on TUBG1 (Hsa)
- Vcp (valosin containing protein): implicated via orthology, IEA based on VCP (Hsa)

Further genes annotated to more specific terms (11):
- Anxa11 (annexin A11)
- Egf (epidermal growth factor)
- Gne (glucosamine (UDP-N-acetyl)-2-epimerase/N-acetylmannosamine kinase)
- Hnrnpa1 (heterogeneous nuclear ribonucleoprotein A1)
- Hnrnpa2b1 (heterogeneous nuclear ribonucleoprotein A2/B1)
- Hnrnpa3 (heterogeneous nuclear ribonucleoprotein A3)
- Hnrnpab (heterogeneous nuclear ribonucleoprotein A/B)
- Msi1 (musashi RNA-binding protein 1)
- Msi2 (musashi RNA-binding protein 2)
- Psmc5 (protease (prosome, macropain) 26S subunit, ATPase 5)
- Tnf (tumor necrosis factor)
